GO term: angiotensin-mediated drinking behavior
Species: Canis lupus familiaris
Database: Gene Ontology annotations
Description: The drinking behavior that is mediated by the action of angiotensin in the brain. Angiotensin stimulates the brain centers that control thirst.
Identifier: GO:0003051
Synonyms: angiotensin mediated drinking behavior
Parent terms: is a drinking behavior; part of brain renin-angiotensin system
Aspect: biological process
Evidence codes: IEA electronic annotation

Genes annotated directly (1):
- ACE2 (angiotensin converting enzyme 2): involved in, IEA
